segmental plate (part 2 of 2)
Danio rerio, Alliance of Genome Resources curated wild-type expression

Unsegmented field of paraxial mesoderm present posterior to the most recently formed somite pair, from which somites will form.

Identifier: ZFA:0000279
Synonyms: presomitic mesoderm; PSM
Parent terms: is a anatomical entity; is a portion of tissue; part of paraxial mesoderm
Child terms with annotated genes: adaxial cell (407)
Aspect: zebrafish anatomy

Genes expressed here, continued:
- myh10: (Segmentation:1-4 somites, RNA in situ) PMID:24613615; (Segmentation:5-9 somites, RNA in situ) PMID:24613615; 2 more
- myhc4: (Segmentation:10-13 somites, RNA in situ) PMID:24613615; (Segmentation:5-9 somites, RNA in situ) PMID:24613615; 1 more
- mylpfa (myosin light chain, phosphorylatable, fast skeletal muscle a): (Segmentation:5-9 somites, RNA in situ) PMID:17517144
- myod1: (Gastrula:Bud, RNA in situ) PMID:32345657; (Segmentation:10-13 somites, RNA in situ) PMID:16942865; 59 more
- myog: (Segmentation:5-9 somites, RNA in situ) PMID:18789916; (Segmentation:10-13 somites, RNA in situ) PMID:16386728; 1 more
- nap1l4a: (Segmentation:10-13 somites, RNA in situ); (Segmentation:5-9 somites, RNA in situ); 1 more
- nat10: (Segmentation:5-9 somites, RNA in situ); (Segmentation:10-13 somites, RNA in situ); 1 more
- ngfb: (Segmentation:14-19 somites, RNA in situ)
- nhp2: (Segmentation:1-4 somites, RNA in situ); (Segmentation:5-9 somites, RNA in situ); 1 more
- nid2a: (Segmentation:1-4 somites, RNA in situ); (Pharyngula:Prim-5, RNA in situ); 5 more
- nifk (nucleolar protein interacting with the FHA domain of MKI67): (Segmentation:1-4 somites, RNA in situ); (Segmentation:14-19 somites, RNA in situ); 2 more
- nip7: (Segmentation:5-9 somites, RNA in situ); (Segmentation:10-13 somites, RNA in situ); 1 more
- nkd1: (Segmentation:10-13 somites, RNA in situ) PMID:17689523
- noc3l: (Segmentation:5-9 somites, RNA in situ); (Segmentation:10-13 somites, RNA in situ); 1 more
- noc4l: (Segmentation:10-13 somites, RNA in situ); (Segmentation:5-9 somites, RNA in situ); 1 more
- nog1: (Segmentation:10-13 somites, RNA in situ) PMID:19236859; (Segmentation:1-4 somites, RNA in situ) PMID:19236859; 1 more
- nog2 (noggin 2): (Segmentation:1-4 somites, RNA in situ) PMID:19236859; (Segmentation:10-13 somites, RNA in situ) PMID:19236859
- nop2: (Segmentation:5-9 somites, RNA in situ); (Segmentation:10-13 somites, RNA in situ); 1 more
- notch1a: (Segmentation:5-9 somites, RNA in situ) PMID:15766754; (Segmentation:10-13 somites, RNA in situ) PMID:9007241
- notch2: (Segmentation:10-13 somites, RNA in situ) PMID:15766754
- notch3: (Segmentation:10-13 somites, RNA in situ) PMID:15766754
- npm3: (Segmentation:10-13 somites, RNA in situ); (Segmentation:1-4 somites, RNA in situ); 1 more
- nr2f5: (Segmentation:10-13 somites, RNA in situ); (Segmentation:1-4 somites, RNA in situ); 1 more
- nrarpa: (Segmentation:10-13 somites, RNA in situ) PMID:19007914; (Segmentation:14-19 somites, RNA in situ) PMID:19007914; 1 more
- nrarpb (NOTCH regulated ankyrin repeat protein b): (Pharyngula:Prim-5, RNA in situ) PMID:19154719
- nrip1a: (Segmentation:10-13 somites, RNA in situ); (Segmentation:5-9 somites, RNA in situ); 1 more
- nrp2b (neuropilin 2b): (Segmentation:10-13 somites, RNA in situ); (Segmentation:5-9 somites, RNA in situ); 1 more
- ntmt1: (Segmentation:14-19 somites, RNA in situ)
- ogdha: (Segmentation:14-19 somites, RNA in situ)
- oxa1l: (Segmentation:10-13 somites, RNA in situ); (Segmentation:5-9 somites, RNA in situ); 1 more
- pa2g4a: (Segmentation:10-13 somites, RNA in situ); (Segmentation:5-9 somites, RNA in situ); 1 more
- pald1a: (Segmentation:5-9 somites, RNA in situ); (Segmentation:10-13 somites, RNA in situ); 2 more
- pax2a: (Gastrula:Bud, RNA in situ) PMID:26765566
- pax3a: (Gastrula:Bud, RNA in situ) PMID:17094960
- pbdc1: (Segmentation:1-4 somites, RNA in situ); (Segmentation:5-9 somites, RNA in situ); 1 more
- pcca: (Segmentation:1-4 somites, RNA in situ); (Segmentation:10-13 somites, RNA in situ); 1 more
- pcdh10b: (Segmentation:5-9 somites, RNA in situ) PMID:16261626; (Segmentation:10-13 somites, RNA in situ) PMID:16261626
- pcdh8.1: (Segmentation:10-13 somites, RNA in situ) PMID:31444219; (Segmentation:5-9 somites, RNA in situ) PMID:9693142; 29 more
- pdcd11: (Segmentation:1-4 somites, RNA in situ); (Segmentation:10-13 somites, RNA in situ); 1 more
- pdcd4a: (Segmentation:10-13 somites, RNA in situ); (Segmentation:1-4 somites, RNA in situ); 1 more
- pdcd4b: (Segmentation:26+ somites, RNA in situ); (Segmentation:14-19 somites, RNA in situ); 2 more
- pdgfra: (Segmentation:5-9 somites, RNA in situ); (Segmentation:10-13 somites, RNA in situ); 1 more
- pdlim4: (Pharyngula:Prim-5, RNA in situ) PMID:17045553
- pdss1: (Segmentation:1-4 somites, RNA in situ); (Segmentation:10-13 somites, RNA in situ); 1 more
- peli1b: (Segmentation:5-9 somites, RNA in situ) PMID:30716445
- pes1: (Segmentation:10-13 somites, RNA in situ); (Segmentation:5-9 somites, RNA in situ); 1 more
- phc2a: (Segmentation:10-13 somites, RNA in situ); (Segmentation:14-19 somites, RNA in situ); 2 more
- pinx1: (Segmentation:1-4 somites, RNA in situ); (Segmentation:5-9 somites, RNA in situ); 1 more
- plekhg4: (Segmentation:14-19 somites, RNA in situ); (Segmentation:5-9 somites, RNA in situ); 2 more
- pnhd: (Segmentation:14-19 somites, RNA in situ); (Gastrula:Bud, RNA in situ) PMID:32064309; 3 more
- polr1a: (Segmentation:5-9 somites, RNA in situ); (Segmentation:1-4 somites, RNA in situ); 1 more
- polr1c: (Segmentation:1-4 somites, RNA in situ); (Segmentation:10-13 somites, RNA in situ); 1 more
- polr3gla: (Segmentation:5-9 somites, RNA in situ); (Segmentation:10-13 somites, RNA in situ); 2 more
- ppan: (Segmentation:10-13 somites, RNA in situ); (Segmentation:5-9 somites, RNA in situ); 1 more
- ppat: (Segmentation:1-4 somites, RNA in situ); (Segmentation:5-9 somites, RNA in situ); 1 more
- pprc1: (Segmentation:14-19 somites, RNA in situ); (Segmentation:10-13 somites, RNA in situ); 2 more
- prdm1a: (Segmentation:14-19 somites, RNA in situ) PMID:17638597
- prickle1a: (Segmentation:10-13 somites, RNA in situ); (Segmentation:5-9 somites, RNA in situ); 2 more
- prickle1b: (Segmentation:1-4 somites, RNA in situ); (Segmentation:10-13 somites, RNA in situ); 1 more
- prickle2b: (Segmentation:5-9 somites, RNA in situ); (Segmentation:10-13 somites, RNA in situ); 1 more
- prmt5: (Segmentation:10-13 somites, RNA in situ) PMID:22016767; (Segmentation:14-19 somites, RNA in situ) PMID:22016767; 1 more
- prrx1a: (Segmentation:14-19 somites, RNA in situ) PMID:21674688
- ptgdsb.2: (Segmentation:1-4 somites, RNA in situ); (Segmentation:10-13 somites, RNA in situ); 1 more
- ptk2ab: (Segmentation:10-13 somites, RNA in situ) PMID:11784077
- pum3 (pumilio RNA-binding family member 3): (Segmentation:5-9 somites, RNA in situ); (Segmentation:1-4 somites, RNA in situ); 1 more
- pwp2h: (Segmentation:1-4 somites, RNA in situ); (Segmentation:10-13 somites, RNA in situ); 1 more
- qki2: (Segmentation:5-9 somites, RNA in situ) PMID:26727370
- qkia: (Segmentation:5-9 somites, RNA in situ) PMID:26727370
- raraa: (Segmentation:10-13 somites, RNA in situ); (Segmentation:1-4 somites, RNA in situ); 2 more
- rarab: (Segmentation:1-4 somites, RNA in situ); (Segmentation:10-13 somites, RNA in situ); 2 more
- rasgef1ba: (Segmentation:14-19 somites, RNA in situ); (Segmentation:1-4 somites, RNA in situ); 2 more
- rassf8b: (Segmentation:5-9 somites, RNA in situ); (Segmentation:10-13 somites, RNA in situ); 1 more
- rbfox1l: (Segmentation:14-19 somites, RNA in situ) PMID:21925157
- rbfox2: (Segmentation:1-4 somites, RNA in situ) PMID:21925157
- rbm24a: (Segmentation:5-9 somites, RNA in situ) PMID:25170925
- rbm24b: (Segmentation:10-13 somites, RNA in situ) PMID:39323318; (Segmentation:20-25 somites, RNA in situ) PMID:39323318; 4 more
- rbp7b: (Gastrula:Bud, RNA in situ) PMID:20398800
- rem1: (Segmentation:1-4 somites, RNA in situ); (Segmentation:5-9 somites, RNA in situ); 2 more
- rhov: (Segmentation:1-4 somites, RNA in situ); (Segmentation:5-9 somites, RNA in situ); 2 more
- riox2: (Segmentation:1-4 somites, RNA in situ); (Segmentation:5-9 somites, RNA in situ); 1 more
- ripply1: (Gastrula:Bud, RNA in situ) PMID:24284210; (Segmentation:5-9 somites, RNA in situ) PMID:25259583; 8 more
- ripply2: (Segmentation:14-19 somites, RNA in situ) PMID:29879477; (Segmentation:10-13 somites, RNA in situ) PMID:27385009; 4 more
- rnf11b: (Segmentation:26+ somites, RNA in situ) PMID:22609198
- rnf152: (Pharyngula:Prim-5, RNA in situ) PMID:29276941
- rnf24 (ring finger protein 24): (Segmentation:10-13 somites, RNA in situ); (Segmentation:1-4 somites, RNA in situ); 1 more
- rpf2: (Segmentation:1-4 somites, RNA in situ); (Segmentation:10-13 somites, RNA in situ); 1 more
- rpl7l1: (Segmentation:10-13 somites, RNA in situ); (Segmentation:1-4 somites, RNA in situ); 1 more
- rrm1: (Segmentation:5-9 somites, RNA in situ); (Segmentation:10-13 somites, RNA in situ); 1 more
- rrn3: (Segmentation:5-9 somites, RNA in situ); (Segmentation:1-4 somites, RNA in situ); 1 more
- rrp12: (Segmentation:5-9 somites, RNA in situ); (Segmentation:1-4 somites, RNA in situ); 1 more
- rrp36: (Segmentation:5-9 somites, RNA in situ); (Segmentation:10-13 somites, RNA in situ); 1 more
- rrs1: (Segmentation:10-13 somites, RNA in situ); (Segmentation:5-9 somites, RNA in situ); 1 more
- rxraa: (Segmentation:14-19 somites, RNA in situ)
- rxrab: (Segmentation:14-19 somites, RNA in situ)
- sb:cb101 (sb:cb101): (Segmentation:5-9 somites, RNA in situ); (Segmentation:1-4 somites, RNA in situ); 1 more
- sb:cb134: (Segmentation:5-9 somites, RNA in situ); (Segmentation:10-13 somites, RNA in situ); 1 more
- sb:cb176: (Segmentation:14-19 somites, RNA in situ); (Segmentation:5-9 somites, RNA in situ); 2 more
- sb:cb215: (Segmentation:1-4 somites, RNA in situ); (Segmentation:26+ somites, RNA in situ); 5 more
- sb:cb234: (Segmentation:5-9 somites, RNA in situ); (Segmentation:1-4 somites, RNA in situ); 2 more
- sb:cb247: (Segmentation:10-13 somites, RNA in situ); (Segmentation:1-4 somites, RNA in situ); 1 more
- sb:cb552: (Segmentation:14-19 somites, RNA in situ)
- sb:cb560: (Segmentation:10-13 somites, RNA in situ); (Segmentation:14-19 somites, RNA in situ); 2 more
- sb:cb571: (Segmentation:10-13 somites, RNA in situ); (Segmentation:1-4 somites, RNA in situ); 1 more
- sb:cb597: (Segmentation:10-13 somites, RNA in situ); (Segmentation:1-4 somites, RNA in situ); 1 more
- sb:cb681: (Segmentation:1-4 somites, RNA in situ); (Segmentation:5-9 somites, RNA in situ); 2 more
- sb:cb784: (Segmentation:14-19 somites, RNA in situ)
- sb:cb81: (Segmentation:5-9 somites, RNA in situ); (Segmentation:10-13 somites, RNA in situ); 1 more
- sb:cb846: (Segmentation:1-4 somites, RNA in situ); (Segmentation:5-9 somites, RNA in situ); 1 more
- sb:cb951: (Segmentation:10-13 somites, RNA in situ); (Segmentation:5-9 somites, RNA in situ); 1 more
- sb:eu525 (sb:eu525): (Segmentation:10-13 somites, RNA in situ); (Segmentation:5-9 somites, RNA in situ); 2 more
- sb:eu538: (Segmentation:10-13 somites, RNA in situ); (Segmentation:1-4 somites, RNA in situ); 1 more
- sb:eu932: (Segmentation:1-4 somites, RNA in situ); (Segmentation:5-9 somites, RNA in situ); 1 more
- scamp5a: (Segmentation:1-4 somites, RNA in situ); (Segmentation:10-13 somites, RNA in situ); 1 more
- scarb1: (Segmentation:14-19 somites, RNA in situ)
- scube2: (Segmentation:10-13 somites, RNA in situ) PMID:16626681; (Segmentation:1-4 somites, RNA in situ) PMID:16626681; 1 more
- scube3: (Segmentation:14-19 somites, RNA in situ) PMID:22609552
- sdhb: (Segmentation:14-19 somites, RNA in situ)
- selenoh: (Segmentation:5-9 somites, RNA in situ); (Segmentation:10-13 somites, RNA in situ); 1 more
- selenon: (Segmentation:5-9 somites, RNA in situ); (Segmentation:14-19 somites, RNA in situ) PMID:18713863; 2 more
- serpinh1b: (Segmentation:1-4 somites, RNA in situ); (Segmentation:10-13 somites, RNA in situ); 1 more
- sf3b2 (splicing factor 3b, subunit 2): (Segmentation:5-9 somites, RNA in situ); (Segmentation:14-19 somites, RNA in situ)
- sfrp1a: (Segmentation:14-19 somites, RNA in situ) PMID:16504595; (Segmentation:20-25 somites, RNA in situ) PMID:16504595; 2 more
- sh3pxd2b: (Segmentation:1-4 somites, RNA in situ); (Segmentation:5-9 somites, RNA in situ); 2 more
- shdb: (Segmentation:5-9 somites, RNA in situ); (Segmentation:1-4 somites, RNA in situ); 1 more
- si:ch211-170d8.2: (Segmentation:14-19 somites, RNA in situ)
- si:ch211-204c21.1: (Segmentation:5-9 somites, RNA in situ); (Segmentation:1-4 somites, RNA in situ); 1 more
- si:ch211-222l21.1: (Segmentation:5-9 somites, RNA in situ)
- si:dkey-238i5.2: (Segmentation:14-19 somites, RNA in situ)
- si:dkey-52l18.4: (Segmentation:10-13 somites, RNA in situ); (Segmentation:5-9 somites, RNA in situ); 1 more
- sipa1l2a: (Segmentation:5-9 somites, RNA in situ); (Segmentation:1-4 somites, RNA in situ); 1 more
- six1b: (Segmentation:14-19 somites, RNA in situ) PMID:23444384; (Segmentation:10-13 somites, RNA in situ) PMID:23444384
- slc16a3b (solute carrier family 16 member 3b): (Segmentation:14-19 somites, RNA in situ)
- slc2a12: (Segmentation:1-4 somites, RNA in situ); (Segmentation:10-13 somites, RNA in situ); 1 more
- slc38a5b: (Segmentation:14-19 somites, RNA in situ)
- slirp: (Segmentation:1-4 somites, RNA in situ); (Segmentation:10-13 somites, RNA in situ); 2 more
- smyd1b: (Pharyngula:Prim-5, RNA in situ) PMID:17048253
- smyhc1: (Segmentation:5-9 somites, RNA in situ) PMID:24613615; (Segmentation:5-9 somites, RNA in situ) PMID:15830374; 1 more
- snai1a (snail family zinc finger 1a): (Pharyngula:Prim-5, RNA in situ); (Gastrula:Bud, RNA in situ) PMID:17937393; 9 more
- snai2: (Segmentation:5-9 somites, RNA in situ); (Segmentation:10-13 somites, RNA in situ); 1 more
- snu13b: (Segmentation:1-4 somites, RNA in situ); (Segmentation:5-9 somites, RNA in situ); 2 more
- socs3b: (Segmentation:14-19 somites, RNA in situ)
- sox11b: (Segmentation:10-13 somites, RNA in situ) PMID:19007914; (Segmentation:14-19 somites, RNA in situ) PMID:10741422; 1 more
- sp5l: (Segmentation:10-13 somites, RNA in situ); (Segmentation:26+ somites, RNA in situ); 5 more
- sp7: (Segmentation:10-13 somites, RNA in situ); (Segmentation:1-4 somites, RNA in situ); 1 more
- spaw (southpaw): (Segmentation:14-19 somites, RNA in situ) PMID:17765888; (Segmentation:1-4 somites, RNA in situ) PMID:12702646; 2 more
- spon1b: (Segmentation:14-19 somites, RNA in situ)
- sqstm1: (Segmentation:10-13 somites, RNA in situ); (Segmentation:5-9 somites, RNA in situ); 1 more
- srfb (serum response factor b): (Segmentation:5-9 somites, RNA in situ); (Segmentation:10-13 somites, RNA in situ); 1 more
- ssb (small RNA binding exonuclease protection factor La): (Segmentation:10-13 somites, RNA in situ); (Segmentation:5-9 somites, RNA in situ); 1 more
- st3gal2: (Segmentation:5-9 somites, RNA in situ) PMID:25534026
- st6gal2a: (Segmentation:1-4 somites, RNA in situ) PMID:20855889
- stk40: (Segmentation:5-9 somites, RNA in situ); (Segmentation:10-13 somites, RNA in situ); 2 more
- sulf2b: (Segmentation:5-9 somites, RNA in situ) PMID:20981828
- surf6: (Segmentation:10-13 somites, RNA in situ); (Segmentation:5-9 somites, RNA in situ); 1 more
- tars1: (Segmentation:1-4 somites, RNA in situ); (Segmentation:5-9 somites, RNA in situ); 1 more
- tbc1d4 (TBC1 domain family, member 4): (Segmentation:14-19 somites, RNA in situ)
- tbx16 (T-box transcription factor 16): (Segmentation:5-9 somites, RNA in situ) PMID:32345657; (Segmentation:14-19 somites, RNA in situ) PMID:25170925; 20 more
- tbx16l (T-box transcription factor 16, like): (Segmentation:10-13 somites, RNA in situ) PMID:23810535; (Segmentation:10-13 somites, RNA in situ) PMID:19158186; 8 more
- tbx18: (Segmentation:10-13 somites, RNA in situ) PMID:18480162; (Segmentation:1-4 somites, RNA in situ) PMID:12175500
- tbx6: (Segmentation:14-19 somites, RNA in situ) PMID:23172917; (Segmentation:26+ somites, RNA in situ); 30 more
- tbxta: (Segmentation:10-13 somites, RNA in situ) PMID:15905406
- tcf15 (transcription factor 15): (Segmentation:1-4 somites, RNA in situ); (Segmentation:1-4 somites, RNA in situ) PMID:15581883; 4 more
- tcf7l1a: (Segmentation:14-19 somites, RNA in situ); (Segmentation:10-13 somites, RNA in situ); 2 more
- tead3a: (Segmentation:1-4 somites, RNA in situ) PMID:17916448; (Segmentation:5-9 somites, RNA in situ) PMID:17916448
- tenm3: (Gastrula:Bud, RNA in situ) PMID:10495292
- tfb2m: (Segmentation:10-13 somites, RNA in situ); (Segmentation:5-9 somites, RNA in situ); 1 more
- thumpd3: (Segmentation:10-13 somites, RNA in situ); (Segmentation:1-4 somites, RNA in situ); 1 more
- timm50 (translocase of inner mitochondrial membrane 50 homolog (S. cerevisiae)): (Segmentation:10-13 somites, RNA in situ); (Segmentation:1-4 somites, RNA in situ); 1 more
- tjp2b: (Segmentation:10-13 somites, RNA in situ); (Segmentation:5-9 somites, RNA in situ); 1 more
- tle3a: (Segmentation:5-9 somites, RNA in situ); (Segmentation:1-4 somites, RNA in situ); 1 more
- tle3b: (Segmentation:10-13 somites, RNA in situ); (Segmentation:5-9 somites, RNA in situ); 1 more
- tmed9: (Segmentation:14-19 somites, RNA in situ)
- tob1a: (Segmentation:10-13 somites, RNA in situ); (Segmentation:5-9 somites, RNA in situ); 2 more
- tomm20a: (Segmentation:5-9 somites, RNA in situ); (Segmentation:1-4 somites, RNA in situ); 1 more
- trmt1 (tRNA methyltransferase 1): (Segmentation:1-4 somites, RNA in situ); (Segmentation:5-9 somites, RNA in situ); 1 more
- tsku: (Segmentation:5-9 somites, RNA in situ); (Segmentation:1-4 somites, RNA in situ); 2 more
- ttn.1: (Segmentation:1-4 somites, RNA in situ); (Segmentation:5-9 somites, RNA in situ); 2 more
- tufm: (Segmentation:1-4 somites, RNA in situ); (Segmentation:5-9 somites, RNA in situ); 1 more
- ube2e2: (Segmentation:1-4 somites, RNA in situ); (Segmentation:10-13 somites, RNA in situ); 1 more
- ufsp2: (Segmentation:14-19 somites, RNA in situ)
- umps: (Segmentation:5-9 somites, RNA in situ); (Segmentation:10-13 somites, RNA in situ); 1 more
- unc45b: (Segmentation:10-13 somites, RNA in situ); (Segmentation:10-13 somites, RNA in situ) PMID:17189627; 7 more
- uncx: (Segmentation:5-9 somites, RNA in situ) PMID:31193955; (Segmentation:26+ somites, RNA in situ) PMID:31193955; 1 more
- uncx4.1: (Segmentation:5-9 somites, RNA in situ) PMID:31193955; (Segmentation:10-13 somites, RNA in situ) PMID:31193955; 2 more
- utp23: (Segmentation:10-13 somites, RNA in situ); (Segmentation:1-4 somites, RNA in situ); 1 more
- utp4: (Segmentation:10-13 somites, RNA in situ); (Segmentation:5-9 somites, RNA in situ); 1 more
- vash2: (Segmentation:5-9 somites, RNA in situ); (Segmentation:10-13 somites, RNA in situ); 1 more
- vcana (versican a): (Segmentation:1-4 somites, RNA in situ); (Segmentation:10-13 somites, RNA in situ); 1 more
- vgll2b: (Segmentation:20-25 somites, RNA in situ) PMID:17916448
- wdr12: (Segmentation:5-9 somites, RNA in situ); (Segmentation:10-13 somites, RNA in situ); 1 more
- wdr46: (Segmentation:1-4 somites, RNA in situ); (Segmentation:5-9 somites, RNA in situ); 1 more
- wdr75: (Segmentation:5-9 somites, RNA in situ); (Segmentation:10-13 somites, RNA in situ); 1 more
- wif1: (Segmentation:10-13 somites, RNA in situ); (Segmentation:1-4 somites, RNA in situ); 3 more
- wls: (Segmentation:5-9 somites, RNA in situ); (Segmentation:10-13 somites, RNA in situ); 1 more
- wnt3a: (Segmentation:10-13 somites, RNA in situ) PMID:15623554
- wnt5b: (Segmentation:1-4 somites, RNA in situ); (Segmentation:10-13 somites, RNA in situ); 1 more
- wnt8a: (Segmentation:1-4 somites, RNA in situ) PMID:25371059
- wu:fb80e01: (Segmentation:14-19 somites, RNA in situ)
- wu:fq19e02: (Segmentation:14-19 somites, RNA in situ); (Segmentation:5-9 somites, RNA in situ)
- yars1: (Segmentation:1-4 somites, RNA in situ); (Segmentation:5-9 somites, RNA in situ); 1 more
- zbtb16a: (Segmentation:5-9 somites, RNA in situ); (Segmentation:10-13 somites, RNA in situ); 1 more
- zeb1b: (Segmentation:5-9 somites, RNA in situ); (Segmentation:1-4 somites, RNA in situ); 1 more
- zfand5a: (Segmentation:14-19 somites, RNA in situ); (Segmentation:5-9 somites, RNA in situ)
- zgc:100829: (Segmentation:5-9 somites, RNA in situ); (Segmentation:1-4 somites, RNA in situ); 1 more
- zgc:56585: (Segmentation:14-19 somites, RNA in situ)
- zgc:77225: (Segmentation:10-13 somites, RNA in situ); (Segmentation:1-4 somites, RNA in situ); 1 more
- zic3: (Segmentation:5-9 somites, RNA in situ); (Segmentation:14-19 somites, RNA in situ); 2 more
- znf503: (Segmentation:1-4 somites, RNA in situ); (Segmentation:10-13 somites, RNA in situ); 1 more
- znf703 (zinc finger protein 703): (Segmentation:10-13 somites, RNA in situ); (Segmentation:5-9 somites, RNA in situ); 1 more
- znfl1: (Segmentation:14-19 somites, RNA in situ)

Further genes annotated to more specific terms (295):
abl2, ace, ackr3b, aco2, acta1a, acta2, actc1a, actn2b, adprh, aktip, alcama, aldoab, alpk2, apobec2a, arfip2b, arhgef1, arl4ab, arpp21, asb2b, atp1a1a.1, atp1a1a.4, atp2a1, atp5f1d, atp5mc1, atp5pd,
bcam, bcl2l10, bin1b, btg1, cacna1ha, capza1b, casq2, casz1, cav3, cavin4b, cbsa, ccdc191, ccdc80l1, ccn2a, cd151, cd276, cdh15, celf2, chchd10, chrna1, chrne, cited4b, ckmb, cluha, cnn2,
col15a1b, col18a1a, col27a1a, col5a2a, cox4i1, cox5aa, coxfa4b, cpn1, crabp2a, crlf3, ctnnb1, cux1b, cxcl12b, cyc1, cyp3c3, cyria, dact3a, dchs1b, dcun1d2a, dgcr2, dlat, dldh, dnm2a, dyrk3, efemp2a,
ehd1b, elmo1, en1a, en2a, esrra, fabp3, fbn3, fh, fhl1a, fitm2, flnca, flncb, foxd3, fras1, frem3, fstl1a, fxr1, fxr2, fzd2, gli1, gnai2a, got2b, gpd2, gpr161b, grnb,
hapln1a, hax1, hccsb, hdlbpb, hey1, hgfa, hk1, hmgb3a, hnmt, hsp90aa1.1, hspb7, hspb9l, idh1, idh3a, igfbp1a, im:6894471, im:6896270, im:6912125, im:7140566, im:7140810, itgb1b, itgb6, jph2, jun, kbtbd8,
klhl41b, lama2, lama4, lamb2, lamc1, laptm4a, ldb3a, lims2, llgl2, lmna, lmod2b, loxl3b, lpar1, lrp4, lrrc39, lrrfip1a, lrtm2a, lurap1l, mdh1aa, mdh1ab, mdm2, mef2ca, mef2cb, mef2d, mettl21e,
mlf1, mob1bb, mrpl37, mt-atp8, mtfr1, musk, mxra5b, mybpc2b, myf6, myh7ba, myh7l, myhz1.1, myhz1.3, myl1, myl10, myl13, ncs1a, ndufb4, ndufb6, neb, nes, neurl1b, nexn, nfatc1, nptx1l,
nr5a2, ntd5, ntn2, optc, palm1a, papss2b, pdha1a, pgp, phactr3b, phlda2, plekho1b, plod3, plp2b, plpp1a, ppargc1a, ppdpfa, prdm8b, prkaa1, prmt1, prmt7, prox1a, psip1a, ptch2, ptenb, pygma,
quob, rab42b, rabac1, ranbp9, rasl12, rcan3, rhoub, rnd3a, rras2, ryr1a, ryr1b, sb:cb149, sb:cb319, sb:eu2419, sb:eu700, sb:eu783, sdha, selenof, selenot1a, sema3h, sfrp2, sgca, sh3bp5la, shroom2a, slc25a12,
slc25a16, slc25a55a, smad1, smo, smyhc1l, snai1b, sorl1, spry4, src, srfa, srlb, stac3, stat5a, stk38l, stox1, sucla2, suclg1, svila, synpo2lb, tcea3, tcf12, tcf25, tfdp1b, tln1, tmem161a,
tmem161b, tmem38a, tncb, tnfsf10l, tnnc1b, tnni2b.2, tnnt2c, tpi1b, tpm1, tpm2, tpm3, tpm4a, tpma, traf4a, trdn, triap1, trim109, trim55a, trim55b, trim63a, ttn.2, ttyh2l, txlnba, txnipa, ubtfl,
ugdh, unc119a1, unc119a2, uqcrb, vdac3, vstm4b, wars1, wnt11f2, wu:fb23h02, wu:fc57f07, wu:fc92b07, wwtr1, xirp1, xpo4, yap1, zgc:112052, zgc:113625, zgc:64022, zgc:66433, zgc:92429
